Organism: Xenopus laevis
Source: Alliance of Genome Resources disease annotations
Evidence codes: IEA electronic annotation

Associated genes (2):
- hnf1a.S (HNF1 homeobox A S homeolog): implicated via orthology, IEA based on HNF1A (Hsa)
- hnf1a.L (HNF1 homeobox A L homeolog): implicated via orthology, IEA based on HNF1A (Hsa)

Disease: hepatocellular adenoma
A liver benign neoplasm that is located in liver cells and that is composed_of epithelial tissue in which tumor cells form glands or glandlike structures.
Identifier: DOID:0050868
Synonyms: Benign Hepatoma; benign hepatomas; hepatocellular adenomas; liver cell adenoma; liver cell adenomas
Parent terms: is a adenoma; is a liver benign neoplasm
Child terms with annotated genes: familial hepatic adenoma (2)
